Organism: Canis lupus familiaris
Source: Gene Ontology annotations
Aspect: biological process
Evidence codes: IEA electronic annotation; ISS sequence or structural similarity

Genes annotated directly (1):
- TGFB1 (transforming growth factor beta 1): involved in, IEA; ISS

Genes annotated directly: involved in, IEA (8):
- BMP4 (bone morphogenetic protein 4)
- CREB3L1 (cAMP responsive element binding protein 3 like 1)
- F2 (coagulation factor II, thrombin)
- F2R (coagulation factor II thrombin receptor)
- LARP6 (La ribonucleoprotein 6, translational regulator)
- SERPINF2 (serpin family F member 2)
- SUCO (SUN domain containing ossification factor)
- TGFB3 (transforming growth factor beta 3)

GO term: positive regulation of collagen biosynthetic process
Any process that activates or increases the frequency, rate or extent of the chemical reactions and pathways resulting in the formation of collagen, any of a group of fibrous proteins of very high tensile strength that form the main component of connective tissue in animals.
Identifier: GO:0032967
Synonyms: positive regulation of collagen anabolism; positive regulation of collagen biosynthesis; positive regulation of collagen formation; positive regulation of collagen synthesis
Parent terms: is a positive regulation of biosynthetic process; is a positive regulation of collagen metabolic process; is a regulation of collagen biosynthetic process
Regulates: positively regulates collagen biosynthetic process
